# positive regulation of ribosome biogenesis

Organism: Homo sapiens
Source: Gene Ontology annotations
Aspect: biological process
Evidence codes: IDA direct assay

Any process that increases the rate, frequency or extent of ribosome biogenesis. Ribosome biogenesis is the cellular process that results in the biosynthesis of constituent macromolecules, assembly, and arrangement of constituent parts of ribosome subunits.

Genes annotated directly (1):
- USP16 (ubiquitin specific peptidase 16): involved in, IDA PMID:32129764

Identifier: GO:0090070
Parent terms: is a positive regulation of cellular component biogenesis; is a regulation of ribosome biogenesis
Regulates: positively regulates ribosome biogenesis
